# DPYD

Organism: Homo sapiens
Source: Harmonizome dataset Pathway Commons Protein-Protein Interactions
Set type: interacting protein
Association: protein-protein associations from low-throughput or high-throughput protein-protein interaction data
Measurement: association by data aggregation

dihydropyrimidine dehydrogenase. The protein encoded by this gene is a pyrimidine catabolic enzyme and the initial and rate-limiting factor in the pathway of uracil and thymidine catabolism. Mutations in this gene result in dihydropyrimidine dehydrogenase deficiency, an error in pyrimidine metabolism associated with thymine-uraciluria and an increased risk of toxicity in cancer patients receiving 5-fluorouracil chemotherapy. Two transcript variants encoding different isoforms have been found for this gene. [provided by RefSeq, May 2009] (NCBI Entrez Gene Database, 1806)

Genes (3):
UBC, CHAC2, GOPC

Link: http://www.ncbi.nlm.nih.gov/gene/1806
